CKM complex
Bos taurus, Gene Ontology annotations

Cyclin-dependent kinase complex which reversibly associates with the Mediator complex. In Saccharomyces cerevisiae it consists of SSN2, SSN3, SSN8 and SRB8.

Identifier: GO:1990508
Synonyms: CDK8 kinase module; SRB8-SRB11 complex; SRB8/9/10/11 complex
Parent terms: is a nuclear cyclin-dependent protein kinase holoenzyme complex
Aspect: cellular component
Evidence codes: IBA biological aspect of ancestor; IEA electronic annotation

Genes annotated directly (4):
- CCNC (cyclin C): part of, IEA
- CDK19 (cyclin dependent kinase 19): part of, IBA
- CDK8 (cyclin dependent kinase 8): part of, IBA; IEA
- MED12 (mediator complex subunit 12): part of, IEA
